Organism: Homo sapiens
Source: miEAA, NPInter mature

microRNAs (17):
hsa-miR-365b-3p, hsa-miR-3167, hsa-miR-520b-3p, hsa-miR-520c-3p, hsa-miR-665, hsa-miR-154-3p, hsa-miR-520d-5p, hsa-miR-876-5p, hsa-miR-543, hsa-miR-519d-3p, hsa-miR-520e-3p, hsa-miR-373-3p, hsa-miR-4644, hsa-miR-526b-3p, hsa-miR-532-3p, hsa-miR-487a-3p, hsa-miR-365a-3p

microRNA set: NONHSAG038549
